Organism: Homo sapiens
Source: Enrichr library Rummagene signatures
Set type: gene sets mined from supplementary tables of open-access papers
Resource: https://rummagene.com/

Labelled up (48):
NOG GHR HOXC6 KLRC2 COL5A2 VIM GNG11 NIPA1 CHGB SLC35G2 IKBIP SACS NPTX2 BLMH PLAC8 HOXC4 DZIP1 SH3RF3 BEX1 SLC2A14 DLX1 GSPT2 SLC2A3 GOLT1B BEX2
KLRC4 FAM171A1 RECQL SGK1 CCDC74B HOXC10 FAM13B SIMC1 ECH1 GABARAPL3 BMAL2 HIGD1A LIX1L CNNM2 CCN2 MLLT11 LDLRAD3 TIGAR KLRC1 GABARAPL1 CCDC74A LHFPL6 NFE2L3

Set: PMC3040305-10585 2010 9367 MOESM1 ESM.xls-Suppl Table S3 - TranscriptVenn-HC Up
Study: PMC3040305
